Organism: Homo sapiens
Source: Harmonizome dataset Phosphosite Textmining Biological Term Annotations
Set type: biological term
Association: protein-biological term associations by occurrence of biological term in abstracts of publications describing phosphosite on protein
Measurement: association by text-mining

Genes (97):
PDGFRB PLCG2 MYBPC3 NPR2 GNAQ BTK SRC LEPR SH3BP2 VASP PTK2 RPS3 PLEC FYN PRKCD PPP1R1B ANTXR1 OPTN SLC18A2 ATM TP53 EGFR PRKAA2 MAPK14 HSPB1
PLK4 CHEK1 BAD CTTN RPS6KA1 GYS1 MAP3K7 RIPK2 PTS ANTXR2 NCF4 GSK3B RPS6 MAPK3 NBN CEACAM3 TRIM21 HTR3A SPI1 MAPK8 BCKDK RBM4 MERTK H3C1 PLA2G4A
SYK POLR2A PRKCZ OTUB1 RPS6KB1 MUTYH AKT1 BEST1 RASA1 WASL IRAK1 PRKCE STAT1 CLTC BCKDHA RAF1 MAPK1 PRKCQ HSP90AB1 PXN RUNX1 PRKACA PLCG1 NCF1 TICAM2
TLR5 IKBKB HNRNPK CD46 SF3B1 ZBTB17 CAMK1 RAD51 CDK2 IRF3 NLRC4 EIF6 RELA GSK3A CHUK MYD88 SMAD2 KDR YES1 IL6ST STMN1 NFKBIA

Gene list: bacterial
